Relations of Homo sapiens SLC4A5 in curated interaction databases, through Pathway Commons

SLC4A5 interacts with ACE2 (BioGRID) [PMID 36057605]; AGO2 (IntAct) [PMID 17932509]; HNRNPL (BioGRID) [PMID 28611215]; RBP1 (BioGRID) [PMID 33961781]; USP7 (BioGRID) [PMID 36243803].